female mating behavior
Canis lupus familiaris, Gene Ontology annotations

The specific behavior of a female organism that is associated with reproduction.

Identifier: GO:0060180
Parent terms: is a mating behavior
Aspect: biological process
Evidence codes: IEA electronic annotation

Genes annotated directly (1):
- OXTR (oxytocin receptor): involved in, IEA
